Myxoma-spotty pigmentation-endocrine overactivity
Homo sapiens, Enrichr library Rare Diseases GeneRIF Gene Lists

Set type: genes associated with a disease
Resource: https://www.ncbi.nlm.nih.gov/gene/about-generif

Genes (115):
- GSK3B (glycogen synthase kinase 3 beta)
- NCAN (neurocan)
- PTGS2 (prostaglandin-endoperoxide synthase 2)
- ACE (angiotensin I converting enzyme)
- TSHR (thyroid stimulating hormone receptor)
- PRKAG2 (protein kinase AMP-activated non-catalytic subunit gamma 2)
- PRKACA (protein kinase cAMP-activated catalytic subunit alpha)
- FABP3 (fatty acid binding protein 3)
- EDN1 (endothelin 1)
- TG (thyroglobulin)
- SLC6A9 (solute carrier family 6 member 9)
- BDNF (brain derived neurotrophic factor)
- KRAS (KRas proto-oncogene, GTPase)
- TRPM8 (transient receptor potential cation channel subfamily M member 8)
- P2RX1 (purinergic receptor P2X 1)
- NEUROG3 (neurogenin 3)
- IGHE (immunoglobulin heavy constant epsilon)
- CACNA1H (calcium voltage-gated channel subunit alpha1 H)
- STAT3 (signal transducer and activator of transcription 3)
- SLC7A2 (solute carrier family 7 member 2)
- SUFU (SUFU negative regulator of hedgehog signaling)
- PRKN (parkin RBR E3 ubiquitin protein ligase)
- SGK1 (serum/glucocorticoid regulated kinase 1)
- PDGFB (platelet derived growth factor subunit B)
- SPRY1 (sprouty RTK signaling antagonist 1)
- NOX1 (NADPH oxidase 1)
- PKHD1 (PKHD1 ciliary IPT domain containing fibrocystin/polyductin)
- AKT1 (AKT serine/threonine kinase 1)
- SLC6A2 (solute carrier family 6 member 2)
- FADS2 (fatty acid desaturase 2)
- ABCB1 (ATP binding cassette subfamily B member 1)
- GREM2 (gremlin 2, DAN family BMP antagonist)
- JAK2 (Janus kinase 2)
- INS (insulin)
- ICAM2 (intercellular adhesion molecule 2)
- DRD4 (dopamine receptor D4)
- KCNQ2 (potassium voltage-gated channel subfamily Q member 2)
- P2RX2 (purinergic receptor P2X 2)
- NR5A1 (nuclear receptor subfamily 5 group A member 1)
- ADRA1D (adrenoceptor alpha 1D)
- AGO2 (argonaute RISC catalytic component 2)
- NOTCH1 (notch receptor 1)
- CDK5R1 (cyclin dependent kinase 5 regulatory subunit 1)
- KCNK2 (potassium two pore domain channel subfamily K member 2)
- PTEN (phosphatase and tensin homolog)
- CNR1 (cannabinoid receptor 1)
- GJA1 (gap junction protein alpha 1)
- SLC6A3 (solute carrier family 6 member 3)
- NHLRC1 (NHL repeat containing E3 ubiquitin protein ligase 1)
- TH (tyrosine hydroxylase)
- PRKAR1A (protein kinase cAMP-dependent type I regulatory subunit alpha)
- SLC6A5 (solute carrier family 6 member 5)
- NPR2 (natriuretic peptide receptor 2)
- CD40 (CD40 molecule)
- COMT (catechol-O-methyltransferase)
- TP53 (tumor protein p53)
- SOCS3 (suppressor of cytokine signaling 3)
- HHIP (hedgehog interacting protein)
- ACE2 (angiotensin converting enzyme 2)
- PIK3R1 (phosphoinositide-3-kinase regulatory subunit 1)
- SLC22A3 (solute carrier family 22 member 3)
- IL10 (interleukin 10)
- TFEB (transcription factor EB)
- DEFA1 (defensin alpha 1)
- MC4R (melanocortin 4 receptor)
- ICAM1 (intercellular adhesion molecule 1)
- TFAP2A (transcription factor AP-2 alpha)
- PDGFRA (platelet derived growth factor receptor alpha)
- SIGLEC8 (sialic acid binding Ig like lectin 8)
- IL2 (interleukin 2)
- PARP1 (poly(ADP-ribose) polymerase 1)
- SPRY2 (sprouty RTK signaling antagonist 2)
- GLUD1 (glutamate dehydrogenase 1)
- PRKCA (protein kinase C alpha)
- MAPK3 (mitogen-activated protein kinase 3)
- DRD5 (dopamine receptor D5)
- SIRT1 (sirtuin 1)
- SLC5A1 (solute carrier family 5 member 1)
- MMP9 (matrix metallopeptidase 9)
- SCNN1A (sodium channel epithelial 1 subunit alpha)
- GSTM1 (glutathione S-transferase mu 1)
- TRIB3 (tribbles pseudokinase 3)
- CD40LG (CD40 ligand)
- LEP (leptin)
- PTGER3 (prostaglandin E receptor 3)
- ADRB3 (adrenoceptor beta 3)
- PINK1 (PTEN induced kinase 1)
- MTHFR (methylenetetrahydrofolate reductase)
- IL1A (interleukin 1 alpha)
- SELP (selectin P)
- ABCC8 (ATP binding cassette subfamily C member 8)
- APLN (apelin)
- ADRA2A (adrenoceptor alpha 2A)
- NGF (nerve growth factor)
- MAPK1 (mitogen-activated protein kinase 1)
- TIMP3 (TIMP metallopeptidase inhibitor 3)
- PTH2R (parathyroid hormone 2 receptor)
- SLC6A4 (solute carrier family 6 member 4)
- SLC18A2 (solute carrier family 18 member A2)
- DBH (dopamine beta-hydroxylase)
- ADRB2 (adrenoceptor beta 2)
- MTOR (mechanistic target of rapamycin kinase)
- SLC22A2 (solute carrier family 22 member 2)
- GRK2 (G protein-coupled receptor kinase 2)
- TRPV1 (transient receptor potential cation channel subfamily V member 1)
- GATA1 (GATA binding protein 1)
- SLC22A1 (solute carrier family 22 member 1)
- MYD88 (MYD88 innate immune signal transduction adaptor)
- BRAF (B-Raf proto-oncogene, serine/threonine kinase)
- PTH1R (parathyroid hormone 1 receptor)
- MICU1 (mitochondrial calcium uptake 1)
- FCGR3B (Fc gamma receptor IIIb)
- KCNJ11 (potassium inwardly rectifying channel subfamily J member 11)
- APOE (apolipoprotein E)
- EPM2A (EPM2A glucan phosphatase, laforin)
